Organism: Mus musculus
Source: miEAA, miRTarBase mature

microRNAs (7):
mmu-miR-3067-5p, mmu-miR-3082-5p, mmu-miR-343, mmu-miR-3473c, mmu-miR-3961, mmu-miR-466g, mmu-miR-5113

microRNA set: Fam81a
